Organism: Homo sapiens
Source: KEA3, The Kinase Library library
Content: substrates predicted from peptide-array kinase motifs

Predicted substrates (72):
PHB2, CDK14, CDK15, BCAR3, MYH8, MYH7, USP47, PINK1, ZNF143, EPHB2, VSIR, ALDH7A1, IFITM3, EIF2AK3, RICTOR, RASA3, PALLD, ZAP70, EEF1A2, ITSN1, MYH13, YBX1, ADAM15, FLT4, CDK12,
GSN, PLEKHA6, MYH2, LSR, ARK2N, KDR, PJA2, HNRNPA3, OTUD7B, DDR1, CTNND1, MYH1, CRIP2, RET, SRSF1, PLEKHA5, BCS1L, HNRNPA2B1, PLEKHA7, GTF2F2, MYH3, VIL1, ACLY, MYH6, AAK1,
MYH7B, TPRN, LIME1, ZC3H4, SEC14L1, MAK, HDAC1, TFRC, HNRNPA1, SNAP23, VARS1, CILK1, ERBB3, RCC2, PKP4, SH2D3A, ZNF225, ITGB4, SHMT2, THRAP3, CSF2RB, SLC20A2

Kinase: TNNI3K (TNNI3 interacting kinase)
